Organism: Canis lupus familiaris
Source: Gene Ontology annotations
Aspect: cellular component
Evidence codes: IBA biological aspect of ancestor; IEA electronic annotation

Genes annotated directly (3):
- NUP188 (nucleoporin 188): part of, IBA; IEA
- NUP155 (nucleoporin 155): part of, IBA; IEA
- NUP205 (nucleoporin 205): part of, IBA; IEA

GO term: nuclear pore inner ring
A subcomplex of the nuclear pore complex (NPC) that forms the inner rings of the core scaffold, a lattice-like structure that gives the NPC its shape and strength. In S. cerevisiae, the two inner rings are each composed of Nup192p, Nup188p, Nup170p and Nup157p. In vertebrates, the two inner rings are each composed of Nup205, Nup188 and Nup155. Components are arranged in 8-fold symmetrical 'spokes' around the central transport channel. A single 'spoke', can be isolated and is sometimes referred to as the Nup170 complex.
Identifier: GO:0044611
Synonyms: Nup170 complex
Parent terms: is a nuclear protein-containing complex; part of nuclear pore
